Organism: Homo sapiens
Source: miEAA, miRBase Seed family mature

microRNAs (1):
hsa-miR-4252

microRNA set: GCCACUG
